GO term: aortic valve formation
Species: Rattus norvegicus
Database: Gene Ontology annotations
Description: The developmental process pertaining to the initial formation of the aortic valve from unspecified parts. This process begins with the specific processes that contribute to the appearance of the discrete structure and ends when the structural rudiment is recognizable.
Identifier: GO:0003189
Parent terms: is a heart valve formation; part of aortic valve morphogenesis
Aspect: biological process
Evidence codes: ISO sequence orthology

Genes annotated directly (2):
- Cdh11 (cadherin 11): involved in, ISO
- Rhoa (ras homolog family member A): involved in, ISO
